Gene-disease associations from all sources, text mining included, DisGeNET
Organism: Homo sapiens

upper GI cancer: ERBB2, XRCC1
vascular aneurysm: CTSS, LOX, MYLK, PKD1, STAT3
vasomotor symptom: ADRA2C
viral leukemogenesis: PIM1, LONP1
von Willebrand Disease, Recessive Form: VWF
von Willebrand Disease, Type 2A: VWF, ADAMTS13, PRB2, COX8A
von Willebrand disease type 2M: VWF, COX8A, GP1BA
von Willebrand disease, type IIC: VWF
von Willebrand disease, type IID: VWF
wegener's granuloma: PRTN3
